Organism: Caenorhabditis elegans
Source: Gene Ontology annotations
Aspect: biological process
Evidence codes: IBA biological aspect of ancestor

Genes annotated directly (2):
- lim-8 (PDZ domain-containing protein): involved in, IBA
- fhod-1 (FH1/FH2 domain-containing protein 3;FH1/FH2 domain-containing protein 3-like;Formin HOmology Domain): involved in, IBA

GO term: positive regulation of stress fiber assembly
Any process that activates or increases the frequency, rate or extent of the assembly of a stress fiber, a bundle of microfilaments and other proteins found in fibroblasts.
Identifier: GO:0051496
Synonyms: up-regulation of stress fiber formation
Parent terms: is a positive regulation of actin filament bundle assembly; is a regulation of stress fiber assembly
Regulates: positively regulates stress fiber assembly
